# Mybl2 (Myb proto-oncogene like 2)

Organism: Mus musculus
Source: TFLink, small-scale evidence

Targets (18):
- Adora2b (adenosine A2b receptor): inferred by curator [TRRUST]; PMID 29087512, 17979185
- Adra2b (adrenergic receptor, alpha 2b): inferred by curator [TRRUST]; PMID 29087512, 17979185
- Ccna1 (cyclin A1): inferred by curator [TRRUST]; PMID 29087512, 11264176
- Col1a1 (collagen, type I, alpha 1): inferred by curator [TRED]; PMID 17202159
- Col5a2 (collagen, type V, alpha 2): inferred by curator [TRRUST]; PMID 29087512, 12673206
- Eln (elastin): inferred by curator [TRRUST]; PMID 29087512, 15615710
- Erbb2 (erb-b2 receptor tyrosine kinase 2): inferred by curator [TRRUST]; PMID 29087512, 2577338
- Fgf4 (fibroblast growth factor 4): inferred by curator [TRED]; PMID 17202159
- Igfbp5 (insulin-like growth factor binding protein 5): inferred by curator [TRRUST]; PMID 29087512, 11973331
- Lin9 (lin-9 DREAM MuvB core complex component): inferred by curator [TRRUST]; PMID 29087512, 17098733
- Lox (lysyl oxidase): inferred by curator [TRED]; PMID 17202159
- Mip (major intrinsic protein of lens fiber): inferred by curator [TRRUST]; PMID 29087512, 17098733
- Pla2g4a (phospholipase A2, group IVA (cytosolic, calcium-dependent)): inferred by curator [TRED]; PMID 17202159
- Pou5f1 (POU domain, class 5, transcription factor 1): inferred by curator [TRRUST]; PMID 18575582, 29087512
- Prrc2a (proline-rich coiled-coil 2A): inferred by curator [TRRUST]; PMID 22513242, 29087512
- Rfx2 (regulatory factor X, 2 (influences HLA class II expression)): inferred by curator [TRRUST]; PMID 29087512, 20003220
- Sftpa1 (surfactant associated protein A1): inferred by curator [TRRUST]; PMID 10488087, 29087512; inferred by curator [TRED]; PMID 17202159
- Uchl1 (ubiquitin carboxy-terminal hydrolase L1): inferred by curator [TRED]; PMID 17202159
